# negative regulation of inflammatory response

Organism: Bos taurus
Source: Gene Ontology annotations
Aspect: biological process
Evidence codes: IBA biological aspect of ancestor; IDA direct assay; IEA electronic annotation; IMP mutant phenotype; ISS sequence or structural similarity

Any process that stops, prevents, or reduces the frequency, rate or extent of the inflammatory response.

Genes annotated directly (10):
- CSN2 (casein beta): involved in, IDA PMID:25038658
- CXCL17 (C-X-C motif chemokine ligand 17): involved in, ISS; IBA; IEA
- ENPP3 (ectonucleotide pyrophosphatase/phosphodiesterase 3): involved in, ISS; IEA
- FNDC4 (fibronectin type III domain containing 4): involved in, ISS; IBA; IEA
- FXR1 (FMR1 autosomal homolog 1): involved in, IEA; ISS
- IL10 (interleukin 10): involved in, IEA; ISS; IBA
- LPCAT3 (lysophosphatidylcholine acyltransferase 3): involved in, IEA; ISS
- MACIR (macrophage immunometabolism regulator): involved in, ISS; IEA
- PTGER4 (prostaglandin E receptor 4): involved in, IBA; IEA; ISS
- TMSB4 (thymosin beta-4-like): involved in, IMP PMID:10581087

Genes annotated directly: involved in, IEA (33):
- IL22RA1 (interleukin 22 receptor subunit alpha 1)
- TNFAIP3 (TNF alpha induced protein 3)
- IL13 (interleukin 13)
- GPER1 (G protein-coupled estrogen receptor 1)
- CD69 (CD69 molecule)
- ELF4 (E74 like ETS transcription factor 4)
- PRMT2IP (PRMT2 interacting protein)
- OTULIN (OTU deubiquitinase with linear linkage specificity)
- IL10RA (interleukin 10 receptor subunit alpha)
- TYRO3 (TYRO3 protein tyrosine kinase)
- APOA1 (apolipoprotein A1)
- TRIM65 (tripartite motif containing 65)
- PRKCD (protein kinase C delta)
- SMAD3 (SMAD family member 3)
- VPS35 (VPS35 retromer complex component)
- PPP1R13L (protein phosphatase 1 regulatory subunit 13 like)
- NLRP12 (NLR family pyrin domain containing 12)
- NR4A3 (nuclear receptor subfamily 4 group A member 3)
- CDH5 (cadherin 5)
- NFATC1 (nuclear factor of activated T cells 1)
- UBAC2 (UBA domain containing 2)
- C1QTNF3 (C1q and TNF related 3)
- TNFRSF1A (TNF receptor superfamily member 1A)
- GPS2 (G protein pathway suppressor 2)
- SOCS5 (suppressor of cytokine signaling 5)
- GBA1 (glucosylceramidase beta 1)
- RB1 (RB transcriptional corepressor 1)
- GRN (granulin precursor)
- LRFN5 (leucine rich repeat and fibronectin type III domain containing 5)
- APOE (apolipoprotein E)
- NLRC3 (NLR family CARD domain containing 3)
- FAM76B (family with sequence similarity 76 member B)
- ALOX5 (arachidonate 5-lipoxygenase)

Genes annotated directly: involved in, IBA (7):
- NR1H2 (nuclear receptor subfamily 1 group H member 2)
- GPR31 (G protein-coupled receptor 31)
- TIPE2 (TNF alpha induced protein 8 like 2)
- UACA (uveal autoantigen with coiled-coil domains and ankyrin repeats)
- LOC516008 (CD200 receptor 1-like)
- ACOD1 (aconitate decarboxylase 1)
- IL22 (interleukin 22)

Genes annotated directly: involved in, ISS (8):
ADIPOQ, CYLD, GATA3, GHRL, NR1D1, PROC, PTGIS, SHARPIN

Genes annotated directly: involved in, IBA; IEA (4):
NR1H3, IL4, NR1H4, FEM1A

Further genes annotated to more specific terms (7):
STAT3 EXTL3 PSMA1 LDLR TREM2 IGF1 IL17A

Identifier: GO:0050728
Synonyms: anti-inflammatory response; down regulation of inflammatory response; down-regulation of inflammatory response; downregulation of inflammatory response
Parent terms: is a negative regulation of defense response; is a negative regulation of response to external stimulus; is a regulation of inflammatory response
Regulates: negatively regulates inflammatory response
Child terms with annotated genes: negative regulation of chronic inflammatory response (1); negative regulation of inflammatory response to antigenic stimulus (1); negative regulation of respiratory burst involved in inflammatory response (1); negative regulation of inflammatory response to wounding (3); negative regulation of neuroinflammatory response (5)
